Compound: PHA-767491
Species: Homo sapiens
Database: DGIdb

Targets (66):
- HIPK4 (homeodomain interacting protein kinase 4): DTC
- CLK4 (CDC like kinase 4): DTC
- PRKG1 (protein kinase cGMP-dependent 1): DTC
- MAPKAPK2 (MAPK activated protein kinase 2): DTC
- PLK4 (polo like kinase 4): DTC
- DYRK1A (dual specificity tyrosine phosphorylation regulated kinase 1A): DTC
- PRKCQ (protein kinase C theta): DTC
- AKT1 (AKT serine/threonine kinase 1): DTC
- DYRK1B (dual specificity tyrosine phosphorylation regulated kinase 1B): DTC
- ROCK1 (Rho associated coiled-coil containing protein kinase 1): DTC
- NEK4 (NIMA related kinase 4): DTC
- SGK2 (serum/glucocorticoid regulated kinase 2): DTC
- CLK2 (CDC like kinase 2): DTC
- IRAK1 (interleukin 1 receptor associated kinase 1): DTC
- STK17A (serine/threonine kinase 17a): DTC
- HIPK2 (homeodomain interacting protein kinase 2): DTC
- JAK3 (Janus kinase 3): DTC
- MINK1 (misshapen like kinase 1): DTC
- MKNK2 (MAPK interacting serine/threonine kinase 2): DTC
- PKN2 (protein kinase N2): DTC
- PRKX (protein kinase cAMP-dependent X-linked catalytic subunit): DTC
- DYRK3 (dual specificity tyrosine phosphorylation regulated kinase 3): DTC
- MAPK12 (mitogen-activated protein kinase 12): DTC
- CDK9 (cyclin dependent kinase 9): DTC
- TAOK1 (TAO kinase 1): DTC
- CSNK1G2 (casein kinase 1 gamma 2): DTC
- GSK3B (glycogen synthase kinase 3 beta): DTC
- CDK4 (cyclin dependent kinase 4): DTC
- PRKCD (protein kinase C delta): DTC
- PRKCZ (protein kinase C zeta): DTC
- PIM3 (Pim-3 proto-oncogene, serine/threonine kinase): DTC
- CSNK2A1 (casein kinase 2 alpha 1): DTC
- PRKD2 (protein kinase D2): DTC
- CDK2 (cyclin dependent kinase 2): DTC
- CDK8 (cyclin dependent kinase 8): DTC
- PRKG2 (protein kinase cGMP-dependent 2): DTC
- PASK (PAS domain containing serine/threonine kinase): DTC
- CSNK1D (casein kinase 1 delta): DTC
- MARK2 (microtubule affinity regulating kinase 2): DTC
- RPS6KA3 (ribosomal protein S6 kinase A3): DTC
- GSK3A (glycogen synthase kinase 3 alpha): DTC
- MAPK1 (mitogen-activated protein kinase 1): DTC
- PLK1 (polo like kinase 1): DTC
- ACVR1 (activin A receptor type 1): DTC
- SLK (STE20 like kinase): DTC
- ROCK2 (Rho associated coiled-coil containing protein kinase 2): DTC
- PRKD3 (protein kinase D3): DTC
- CDC7 (cell division cycle 7): DTC
- MAP4K2 (mitogen-activated protein kinase kinase kinase kinase 2): DTC
- LRRK2 (leucine rich repeat kinase 2): DTC
- IRAK4 (interleukin 1 receptor associated kinase 4): DTC
- PRKACA (protein kinase cAMP-activated catalytic subunit alpha): DTC
- RPS6KA5 (ribosomal protein S6 kinase A5): DTC
- CSNK1G3 (casein kinase 1 gamma 3): DTC
- PLK3 (polo like kinase 3): DTC
- CDK1 (cyclin dependent kinase 1): DTC
- BRSK1 (BR serine/threonine kinase 1): DTC
- DAPK3 (death associated protein kinase 3): DTC
- PBK (PDZ binding kinase): DTC
- CDC42BPA (CDC42 binding protein kinase alpha): DTC
- CSNK1G1 (casein kinase 1 gamma 1): DTC
- CSNK1A1 (casein kinase 1 alpha 1): DTC
- RPS6KB1 (ribosomal protein S6 kinase B1): DTC
- CDK5 (cyclin dependent kinase 5): DTC
- MAPK13 (mitogen-activated protein kinase 13): DTC
- DYRK4 (dual specificity tyrosine phosphorylation regulated kinase 4): DTC
